# GOBP_PYRIDINE_CONTAINING_COMPOUND_BIOSYNTHETIC_PROCESS

Organism: Homo sapiens
Source: MSigDB 2026.2.Hs, GO biological process

pyridine-containing compound biosynthetic process

Members (24):
- SLC22A13 (solute carrier family 22 member 13)
- NMNAT2 (nicotinamide nucleotide adenylyltransferase 2)
- NAMPT (nicotinamide phosphoribosyltransferase)
- NADSYN1 (NAD synthetase 1)
- NAPRT (nicotinate phosphoribosyltransferase)
- NMRK2 (nicotinamide riboside kinase 2)
- HAAO (3-hydroxyanthranilate 3,4-dioxygenase)
- PSAT1 (phosphoserine aminotransferase 1)
- IDO1 (indoleamine 2,3-dioxygenase 1)
- IDO2 (indoleamine 2,3-dioxygenase 2)
- PNPO (pyridoxamine 5'-phosphate oxidase)
- QPRT (quinolinate phosphoribosyltransferase)
- ASPDH (aspartate dehydrogenase domain containing)
- NMRK1 (nicotinamide riboside kinase 1)
- AFMID (arylformamidase)
- KMO (kynurenine 3-monooxygenase)
- NMNAT3 (nicotinamide nucleotide adenylyltransferase 3)
- PNP (purine nucleoside phosphorylase)
- KYNU (kynureninase)
- PDXK (pyridoxal kinase)
- NMNAT1 (nicotinamide nucleotide adenylyltransferase 1)
- ACMSD (aminocarboxymuconate semialdehyde decarboxylase)
- NADK (NAD kinase)
- IDH2 (isocitrate dehydrogenase (NADP(+)) 2)

Exact source: GO:0072525
